# cx40

Organism: Homo sapiens
Source: Harmonizome dataset GeneRIF Biological Term Annotations
Set type: biological term
Association: gene-biological term associations from literature-supported statements describing functions of genes
Measurement: association by literature curation

Genes (8):
GJA1 GJA4 GJA5 GJC1 GJD4 NKX2-5 NKX2-6 SCN5A
